# negative regulation of pinocytosis

Organism: Canis lupus familiaris
Source: Gene Ontology annotations
Aspect: biological process
Evidence codes: IEA electronic annotation

Any process that stops, prevents, or reduces the frequency, rate or extent of pinocytosis. Pinocytosis is the process in which cells take in liquid material from their external environment; literally 'cell drinking'. Liquid is enclosed in vesicles, formed by invagination of the plasma membrane. These vesicles then move into the cell and pass their contents to endosomes.

Genes annotated directly (3):
- CAV1 (caveolin 1): involved in, IEA
- NR1H2 (nuclear receptor subfamily 1 group H member 2): involved in, IEA
- PROM2 (prominin 2): involved in, IEA

Identifier: GO:0048550
Synonyms: down regulation of pinocytosis; down-regulation of pinocytosis; downregulation of pinocytosis
Parent terms: is a negative regulation of endocytosis; is a regulation of pinocytosis
Regulates: negatively regulates pinocytosis
